Organism: Homo sapiens
Source: Harmonizome dataset GeneRIF Biological Term Annotations
Set type: biological term
Association: gene-biological term associations from literature-supported statements describing functions of genes
Measurement: association by literature curation

Genes (2258):
A2M, AANAT, ABCA1, ABCA3, ABCB1, ABCB5, ABCC1, ABCC2, ABCC5, ABCC6, ABCC8, ABCF1, ABCG1, ABCG2, ABHD2, ABL1, ACACA, ACAD10, ACAN, ACAT1, ACE, ACE2, ACHE, ACKR1, ACLY,
ACP1, ACP3, ACSL6, ACTA2, ACTB, ACTN3, ACTN4, ACVRL1, ADA, ADAM10, ADAM15, ADAM17, ADAM9, ADAMTS12, ADAMTS13, ADAMTS4, ADAMTS5, ADAMTS7, ADAR, ADCY6, ADCY8, ADCYAP1, ADCYAP1R1, ADD1, ADH1B,
ADH1C, ADH5, ADIPOQ, ADIPOR1, ADIPOR2, ADIPQTL3, ADM, ADM2, ADORA1, ADORA2A, ADORA2B, ADORA3, ADRA2A, ADRA2B, ADRA2C, ADRB1, ADRB2, ADRB3, AFDN, AFM, AFP, AGER, AGMO, AGO3, AGR2,
AGT, AGTR1, AGTR2, AHR, AHSG, AICDA, AIMP1, AK1, AKR1B1, AKT1, AKT2, ALAS1, ALB, ALDH1A1, ALDH1A2, ALDH2, ALG2, ALK, ALOX12, ALOX15B, ALOX5, ALPL, AMACR, AMD1, AMH,
AMPD1, ANG, ANGPT1, ANGPT2, ANGPTL4, ANK2, ANKK1, ANO1, ANXA2, ANXA4, AOC3, APAF1, APC, APCS, APEX1, APLN, APLNR, APLP2, APOA1, APOA2, APOA4, APOA5, APOB, APOBEC3B, APOBR,
APOC1, APOC3, APOD, APOE, APOH, APOL1, APOM, APP, AQP1, AQP2, AQP8, AR, ARC, AREG, ARG1, ARHGAP44, ARID1B, ARMS2, ARRB1, ARRB2, ARSA, ARX, ASF1B, ASIC1, ASIC2,
ASIC3, ASPM, ASPN, ATF1, ATF2, ATF3, ATF4, ATF5, ATG16L1, ATM, ATP1A1, ATP2A1, ATP2A2, ATP2A3, ATP2B1, ATP2B3, ATP2B4, ATP4A, ATP6AP2, ATP6V0A2, ATP7A, ATP7B, ATR, ATXN2, ATXN7L3,
AURKA, AURKB, AUTS2, AVP, AVPR1B, AXL, AZGP1, AZU1, B2M, B3GAT1, B3GAT2, BACE1, BACE2, BAD, BAG1, BAG3, BANF1, BANP, BARD1, BATF, BAX, BBC3, BCAM, BCHE, BCL11A,
BCL11B, BCL2, BCL2L1, BCL2L11, BCL2L2, BCL6, BCR, BDKRB1, BDKRB2, BDNF, BECN1, BGLAP, BHMT, BICD2, BIRC2, BIRC3, BIRC5, BIRC7, BLM, BLVRA, BMI1, BMP15, BMP2, BMP4, BMP7,
BMPR1A, BMPR1B, BMPR2, BOLL, BPI, BPIFA1, BPIFB1, BRAF, BRCA1, BRCA2, BRCA3, BRINP3, BRIP1, BSG, BST1, BTG3, BTNL2, BUB1, BUB3, C1GALT1, C1QBP, C2, C3, C5, C5AR1,
CA1, CA2, CA4, CA9, CACNA1A, CACNA2D1, CACNA2D2, CACNA2D3, CACNB4, CALB2, CALCA, CALCRL, CALM1, CALML3, CALR, CAMK2A, CAMK2D, CAMK2G, CAMKK2, CAMLG, CAMP, CAND1, CAPN1, CAPN2, CARD8,
CASP1, CASP3, CASP8, CASP9, CASR, CAST, CAT, CATSPER1, CAV1, CAV3, CBL, CBLB, CBLC, CBR1, CCAR2, CCL11, CCL13, CCL17, CCL2, CCL20, CCL21, CCL22, CCL26, CCL3, CCL3L1,
CCL4, CCL5, CCL7, CCN1, CCN2, CCNA1, CCNA2, CCND1, CCND2, CCND3, CCNE1, CCNG1, CCNT1, CCR1, CCR10, CCR2, CCR5, CCR7, CCR9, CD14, CD151, CD163, CD19, CD22, CD24,
CD244, CD247, CD27, CD274, CD28, CD2AP, CD34, CD36, CD38, CD4, CD40, CD40LG, CD44, CD5, CD55, CD59, CD6, CD74, CD79A, CD79B, CD80, CD81, CD83, CD86, CD9,
CDA, CDC25B, CDC25C, CDC34, CDC42, CDCA5, CDCA7L, CDH1, CDH13, CDH2, CDH5, CDK1, CDK4, CDK5, CDK6, CDK9, CDKAL1, CDKN1A, CDKN1B, CDKN1C, CDKN2A, CDKN2B, CDKN2B-AS1, CDKN2D, CDX2,
CEACAM1, CEACAM5, CEACAM6, CEBPA, CEBPB, CEBPD, CEBPE, CEL, CELSR1, CERK, CERS2, CETP, CFB, CFH, CFL1, CFLAR, CFTR, CGA, CGB3, CGGBP1, CHAT, CHEK1, CHEK2, CHFR, CHGA,
CHI3L1, CHKA, CHN1, CHRM2, CHRM3, CHRNA3, CHRNA4, CHRNA5, CHRNA7, CHRNB2, CHRNB4, CHUK, CIITA, CISH, CKBE, CKLF, CLCN5, CLDN1, CLDN2, CLDN4, CLEC10A, CLEC2D, CLNS1A, CLSPN, CLTA,
CLU, CMA1, CNBP, CNKSR3, CNN3, CNOT3, CNR1, CNR2, CNTF, CNTFR, CNTNAP4, COL18A1, COL1A1, COL1A2, COL2A1, COL3A1, COL4A6, COMP, COMT, COPS5, COQ10A, COQ7, COX6C, CP, CPAP,
CPB2, CPSF3, CPSF6, CPT2, CR1, CR2, CREB1, CREB3, CREBBP, CRELD1, CREM, CRH, CRHR1, CRHR2, CRIPTO, CRP, CRYAA, CRYAB, CRYGS, CSF1, CSF2, CSF2RB, CSF3, CSF3R, CSK,
CSMD1, CSNK1D, CSNK2A1, CSNK2A2, CST3, CSTB, CTCFL, CTH, CTHRC1, CTLA4, CTNNB1, CTNND1, CTRC, CTSB, CTSD, CTSK, CTSL, CTTN, CUBN, CUL3, CX3CL1, CX3CR1, CXADR, CXCL1, CXCL10,
CXCL12, CXCL16, CXCL2, CXCL5, CXCL8, CXCR1, CXCR2, CXCR3, CXCR4, CYBA, CYBB, CYCS, CYP11B1, CYP11B2, CYP17A1, CYP19A1, CYP1A1, CYP1A2, CYP1B1, CYP24A1, CYP26A1, CYP27B1, CYP2A6, CYP2B6, CYP2C19,
CYP2C9, CYP2D6, CYP2E1, CYP2R1, CYP3A4, CYP3A5, CYP46A1, CYP4F2, CYP7A1, CYSLTR2, DAB2, DACH1, DAO, DAOA, DAPK1, DAXX, DAZ1, DAZL, DCK, DCLK1, DCN, DCTN1, DDB2, DDIT3, DDIT4,
DDR1, DDR2, DDX17, DDX39B, DDX46, DEFA1, DEFA3, DEFA5, DEFB4A, DEK, DEL22Q11.2, DELEC1, DES, DGKQ, DGKZ, DHDDS, DIABLO, DIAPH1, DICER1, DIO3, DISC1, DKK1, DLG1, DLG4, DLG5,
DLL4, DLX1, DLX2, DLX3, DMBT1, DMP1, DNAJA1, DNAJB1, DNAJB2, DNAJB4, DNER, DNMT1, DNMT3A, DNMT3B, DPF2, DPP4, DPP6, DRD1, DRD2, DRD3, DRD4, DSG2, DTL, DTX3L, DUOX2,
DUSP1, DYNC2H1, DYRK1A, DYSF, E2F1, E2F2, EBAG9, ECD, ECE1, EDIL3, EDN1, EDNRA, EDNRB, EGF, EGFR, EGR1, EHD4, EHMT2, EIF2A, EIF2AK2, EIF2AK3, EIF2S1, EIF3A, EIF4E, EIF4EBP1,
EIF4G1, ELANE, ELAVL1, ELAVL4, ELK1, ELN, ELOVL5, ELOVL6, EMD, EME1, EMILIN1, ENDOG, ENG, ENO2, ENPP1, ENPP2, ENPP3, ENTPD1, EP300, EPAS1, EPCAM, EPHA2, EPHA4, EPHA8, EPHB1,
EPHB2, EPHB4, EPHX1, EPO, EPOR, ERBB2, ERBB4, ERBIN, ERCC1, ERCC2, ERCC6, ERG, ERVW-1, ESR1, ESR2, ESRRA, ESRRG, ETS1, EVA1A, EWSR1, EXO1, EXT1, EXT2, EZH2, EZR,
F13A1, F2, F2R, F2RL1, F2RL2, F3, F5, F7, F8, F9, FAAH, FABP2, FABP3, FABP4, FADS1, FANCA, FANCC, FANCD2, FANCL, FAP, FAS, FASLG, FASN, FBLN5, FBN2,
FBN3, FBXO32, FBXO6, FCER1A, FCER2, FCGR2A, FCGR2B, FCGR3A, FCMR, FDPS, FEN1, FERMT3, FETUB, FFAR1, FGB, FGF1, FGF10, FGF19, FGF2, FGF21, FGF23, FGF7, FGF9, FGFR2, FGFR3,
FGFR4, FHL2, FHOD3, FIGN, FKBP5, FLG, FLI1, FLNA, FLOT1, FLT1, FLT3, FLT3LG, FLT4, FMO3, FMR1, FN1, FNDC5, FOLH1, FOS, FOSL1, FOXA1, FOXF1, FOXG1, FOXL2, FOXM1,
FOXO1, FOXO3, FOXO4, FOXP3, FPR2, FRK, FSHR, FST, FTL, FTO, FUCA1, FURIN, FUT1, FXN, FXYD2, FXYD5, FXYD6, FYN, G6PD, GAA, GABBR1, GABPA, GABRA1, GABRA2, GABRA6,
GABRB3, GABRG2, GAD1, GAD2, GADD45A, GADD45B, GAPDH, GAS2, GAS6, GATA1, GATA2, GATA3, GATA6, GBA1, GC, GCG, GCK, GCKR, GCLC, GCLM, GCM1, GCM2, GCNT1, GDF15, GDF9,
GDNF, GFAP, GFRA1, GGT1, GGT2P, GH1, GHR, GHRHR, GHRL, GHSR, GIMAP5, GIPR, GJA1, GJB2, GJD2, GLB1, GLI1, GLI3, GLMN, GLO1, GLRA1, GLRX, GLS, GMFB, GMNN,
GNAI1, GNAI2, GNAL, GNAQ, GNAZ, GNRH1, GOLGB1, GOLM1, GP1BA, GP1BB, GP6, GPBAR1, GPD2, GPNMB, GPR119, GPR15, GPRASP1, GPS1, GPT, GPX1, GREM1, GRIA1, GRIA2, GRIA3, GRIN3A,
GRK2, GRK3, GRM1, GRN, GRP, GRPR, GSK3A, GSK3B, GSN, GSR, GSTA1, GSTA4, GSTK1, GSTM1, GSTM2, GSTM5, GSTO1, GSTO2, GSTP1, GSTT1, GSTZ1, GTF2I, GUCY1A2, GUCY1B1, GYG1,
GZMB, H19, H2AX, H3-3A, H3-4, H4C16, H6PD, HABP2, HAMP, HAS1, HAS2, HAS3, HAVCR2, HBA1, HBB, HBEGF, HCN4, HCRT, HDAC1, HDAC2, HDAC4, HDAC5, HDAC6, HDAC9, HEPN1,
HES6, HFE, HGD, HGF, HIF1A, HJV, HK2, HLA-A, HLA-B, HLA-C, HLA-DPB1, HLA-DQB1, HLA-DRA, HLA-DRB1, HLA-DRB4, HLA-G, HLX, HMCN1, HMGA1, HMGA2, HMGB1, HMGB2, HMGCR, HMMR, HMOX1,
HNF1A, HNF4A, HNMT, HNRNPC, HNRNPD, HNRNPK, HNRNPR, HNRNPU, HOTAIR, HOXA10, HOXA9, HOXB4, HOXD10, HOXD13, HOXD3, HP, HPGD, HPRT1, HPSE, HRAS, HRH3, HRH4, HSD11B1, HSD11B2, HSD17B1,
HSD17B2, HSF1, HSP90AA1, HSP90AA2P, HSPA1A, HSPA1B, HSPA4, HSPA5, HSPA7, HSPA9, HSPB1, HSPB2, HSPBP1, HSPD1, HSPG2, HTATIP2, HTR1A, HTR1B, HTR2A, HTR2C, HTR3A, HTR4, HTRA1, HTRA2, HTT,
HYAL1, ICAM1, ICAM3, ID1, ID3, IDO1, IER3, IER3IP1, IFIT1, IFIT2, IFNA1, IFNAR1, IFNB1, IFNG, IFNGR1, IFNL3, IGES, IGF1, IGF1R, IGF2, IGF2R, IGFALS, IGFBP1, IGFBP2, IGFBP3,
IGFBP4, IGFBP6, IHH, IKBKB, IL10, IL11, IL12B, IL12RB1, IL13, IL15, IL16, IL17A, IL17F, IL18, IL18BP, IL18R1, IL1A, IL1B, IL1R1, IL1R2, IL1RAP, IL1RN, IL2, IL21, IL22,
IL23A, IL23R, IL2RA, IL2RG, IL3, IL32, IL33, IL4, IL4R, IL5, IL6, IL6R, IL6ST, IL7, IL7R, IL9, ILK, INHA, INHBA, INHBB, INS, IPO5, IQGAP1, IRAK4, IRF1,
IRF3, IRF4, IRF5, IRS1, IRS2, ISG15, ISL1, ITCH, ITGA2, ITGA2B, ITGA3, ITGA6, ITGAL, ITGAM, ITGAV, ITGAX, ITGB1, ITGB2, ITGB3, ITGB4, ITGB5, ITPKB, IVL, JADE1, JAG1,
JAK2, JCHAIN, JPH2, JPT1, JTB, JUN, JUNB, JUP, KAT2B, KAT5, KAT7, KATNB1, KCNA2, KCNA4, KCNA5, KCND2, KCNE1, KCNH2, KCNIP2, KCNIP3, KCNJ11, KCNJ2, KCNJ5, KCNK5, KCNK9,
KCNMA1, KCNMB1, KCNMB4, KCNN2, KCNQ1, KCNQ1OT1, KCNQ2, KCNS1, KCNT1, KDM3A, KDM5A, KDM5B, KDR, KEAP1, KIR2DL2, KIR2DL3, KIR2DL4, KIR2DS1, KIR2DS2, KIR2DS5, KISS1, KISS1R, KIT, KITLG, KL,
KLB, KLF1, KLF11, KLF14, KLF6, KLHDC8B, KLHL42, KLK11, KLK3, KLK4, KLK7, KLRB1, KLRK1, KMT2A, KMT2C, KMT5A, KPNA3, KPNB1, KRAS, KRT1, KRT13, KRT18, L2HGDH, LAMA1, LAMA5,
LAMB1, LAMB3, LAMC1, LAMC2, LAMP3, LBP, LCAT, LCMT2, LCN2, LCP1, LCT, LDB1, LDLR, LEP, LEPQTL1, LEPR, LGALS1, LGALS3, LGALS9, LGR4, LGR5, LHB, LHCGR, LIF, LILRB2,
LIN28A, LIN28B, LINGO1, LIPC, LIPE, LIPG, LMNA, LMO4, LMX1A, LMX1B, LNPEP, LONP1, LORICRIN, LOX, LOXL1, LPA, LPAR2, LPL, LRIG1, LRIG2, LRP1, LRP2, LRP5, LRP6, LRP8,
LRPAP1, LRRK2, LSINCT5, LTA, LTBP1, LTF, LY96, LYN, LYRM1, LYVE1, MACC1, MAD2L1, MAD2L2, MAF1, MAGEA1, MAGEA11, MAGEA3, MAOA, MAOB, MAP1LC3A, MAP1LC3B, MAP2K1, MAP2K2, MAP2K6, MAP3K1,
MAP3K14, MAP3K5, MAP3K8, MAP4K1, MAPK1, MAPK12, MAPK13, MAPK14, MAPK3, MAPK7, MAPK8, MAPKAPK2, MAPRE1, MAPT, MASP2, MAST2, MAT2A, MBD2, MBL2, MC1R, MC4R, MCAM, MCL1, MCM7, MDC1,
MDM2, ME1, MECP2, MEFV, MEIS1, MEN1, MEP1A, MET, MFN2, MGAM, MGAT4A, MGMT, MIA, MICA, MICU1, MIF, MIR101-1, MIR106A, MIR106B, MIR107, MIR10A, MIR10B, MIR122, MIR1228, MIR126,
MIR142, MIR145, MIR146A, MIR148A, MIR150, MIR155, MIR15A, MIR16-1, MIR17, MIR181A1, MIR181A2, MIR181B1, MIR182, MIR18A, MIR191, MIR195, MIR200A, MIR200C, MIR203A, MIR204, MIR205, MIR20A, MIR20B, MIR21, MIR214,
MIR215, MIR218-1, MIR22, MIR221, MIR222, MIR223, MIR224, MIR27A, MIR27B, MIR29A, MIR29B1, MIR29B2, MIR30C1, MIR30C2, MIR31, MIR328, MIR34A, MIR34B, MIR34C, MIR373, MIR378A, MIR381, MIR4276, MIR499A, MIR622,
MIR939, MIR96, MIR98, MIRLET7A3, MIRLET7B, MIRLET7I, MITF, MKI67, MLH1, MLXIPL, MME, MMP1, MMP13, MMP14, MMP15, MMP19, MMP2, MMP3, MMP7, MMP8, MMP9, MORF4L1, MPO, MRE11, MRTFA,
MS4A2, MSH2, MSH6, MSI1, MSLN, MSMB, MST1R, MSTN, MT-ND2, MT2A, MTDH, MTHFD1, MTHFR, MTNR1A, MTNR1B, MTOR, MTR, MTRR, MUC1, MUC13, MUC16, MUC2, MUC5AC, MUC5B, MUC7,
MUS81, MUTYH, MVK, MVP, MX1, MXD3, MYB, MYBPC3, MYC, MYCN, MYD88, MYG1, MYH10, MYLK, MYLK3, MYO10, MYOC, MYOD1, MYOT, MYT1L, NAA20, NAMPT, NANOG, NAPEPLD, NASP,
NAT1, NAT2, NBN, NCAM1, NCF1, NCOA1, NCOA3, NCOA4, NCR1, NCR3, NDRG1, NDRG2, NDUFB6, NDUFV2, NEAT1, NEDD4L, NEDD9, NEFH, NEFL, NEFM, NEIL1, NELFCD, NELFE, NEU1, NEUROG3,
NEWENTRY, NF1, NFAT5, NFATC1, NFE2L1, NFE2L2, NFKB1, NFKBIA, NFKBIB, NGF, NGFR, NHERF1, NHERF2, NINJ2, NKRF, NKX2-5, NKX2-8, NKX3-1, NKX6-1, NLRP3, NME1, NNMT, NOD1, NOD2, NOS1,
NOS1AP, NOS2, NOS3, NOTCH1, NOTCH2, NOTCH3, NOVA1, NOX1, NOX4, NOX5, NPHS2, NPM1, NPPA, NPPB, NPY, NQO1, NQO2, NR0B2, NR1H3, NR1H4, NR2F1, NR3C1, NR3C2, NR4A1, NR4A2,
NR5A1, NR5A2, NRAS, NRBP2, NRP1, NRP2, NRXN1, NSD1, NTF3, NTM, NTRK2, NTS, NUCB2, NUCKS1, NUCLEOLIN, NUMA1, NUP98, NUPR1, NUS1, OCLN, ODC1, OGA, OGG1, OGT, OLR1,
OPRD1, OPRM1, OPTN, ORAI1, OSM, OXT, OXTR, P2RX7, P2RY11, P2RY12, PABPC1, PABPC4, PABPC5, PABPN1, PADI4, PAEP, PAFAH1B1, PANX1, PANX2, PAPPA, PARK7, PARP1, PARP14, PARP9, PASK,
PAX3, PAX5, PAX6, PAXIP1, PCA3, PCDH1, PCK1, PCLO, PCNA, PCP4, PCSK5, PCSK7, PCSK9, PDCD1, PDCD4, PDE11A, PDE3A, PDE4A, PDE5A, PDE8B, PDGFA, PDGFB, PDGFRA, PDGFRB, PDHA1,
PDX1, PDZK1, PEA15, PEBP1, PECAM1, PEG3, PELP1, PER1, PER2, PF4, PFDN4, PFKFB2, PGF, PGM1, PGR, PHB1, PHEX, PHLDA2, PHLDB2, PHLPP1, PHLPP2, PI3, PIAS1, PIAS4, PICALM,
PIK3CA, PIK3CG, PIKFYVE, PIM1, PIM2, PIN1, PINK1, PIP4P1, PIP5K1C, PITX3, PIWIL1, PKD1, PKD2, PKM, PKMYT1, PKNOX1, PKP3, PLA2G2A, PLA2G2F, PLA2G4A, PLA2G6, PLA2G7, PLAT, PLAU, PLAUR,
PLCB1, PLCB3, PLCG1, PLCG2, PLD2, PLG, PLIN1, PLIN2, PLIN5, PLK1, PLN, PLP1, PLTP, PLXNB1, PML, PMP22, PNOC, PNP, PNPLA3, PODXL, POLE, POLG, POLH, POLI, POLK,
POLM, POMC, POMT1, PON1, PON2, PON3, POR, POU1F1, POU5F1, PPARA, PPARD, PPARG, PPARGC1A, PPARGC1B, PPIA, PPP2CA, PPP2R2B, PPP2R5A, PPP3CA, PRC1, PRDM2, PRDM9, PRDX1, PRDX2, PRDX3,
PRDX4, PRDX6, PRF1, PRKAA1, PRKAB1, PRKACA, PRKCA, PRKCB, PRKCD, PRKCQ, PRKD1, PRKD2, PRKD3, PRKDC, PRKG1, PRKN, PRL, PRLR, PRMT3, PRMT5, PRNP, PROC, PROCR, PROKR1, PROP1,
PROS1, PROZ, PRP4K, PRSS1, PRSS22, PRSS8, PSEN1, PSEN2, PSENEN, PSG5, PSIP1, PSMB5, PSMB8, PSMB9, PSMD10, PSMD14, PSME3, PTAFR, PTBP1, PTEN, PTGDR, PTGDS, PTGER1, PTGER2, PTGER4,
PTGES, PTGES3, PTGIS, PTGS1, PTGS2, PTH, PTHLH, PTK2, PTK2B, PTK6, PTN, PTP4A1, PTP4A2, PTP4A3, PTPN1, PTPN11, PTPN13, PTPN22, PTPN23, PTPN6, PTPRA, PTPRC, PTPRJ, PTPRVP, PTTG1,
PTTG1IP, PTX3, PVALB, PXN, PYGB, PYY, PZP, QDPR, QRFP, RAB10, RAB1B, RAB4A, RAB5A, RAB7A, RAC1, RAD51, RAF1, RAP1A, RARA, RARB, RARRES2, RASGRP1, RASSF1, RASSF6, RB1,
RBM39, RBP4, RECK, RECQL5, REG1A, REL, RELA, RELB, REN, REST, RET, RETN, RETNLB, RGS2, RGS4, RHBDF2, RHD, RHOA, RHOC, RHOQ, RHPN2, RLN2, RNASEL, RNF168, RNF2,
RNH1, ROCK1, ROMO1, RORA, RPA1, RPGRIP1, RPL11, RPS19, RPS23, RPS6, RPS6KA5, RPS6KB1, RPSA, RRBP1, RRM1, RSPO1, RTN4, RUNX1, RUNX2, RUNX3, RUVBL2, RXFP1, RXRA, RYR2, S100A10,
S100A12, S100A4, S100A8, S100A9, S100B, S100G, S100P, S1PR2, SAP130, SASH1, SBSN, SCARB1, SCARB2, SCD, SCGB1A1, SCN10A, SCN1A, SCN1B, SCN2A, SCN3A, SCN4A, SCN4B, SCN5A, SCN8A, SCN9A,
SCNN1A, SCNN1B, SCNN1G, SCO2, SCRIB, SCT, SCUBE2, SDC1, SDC4, SELE, SELENOF, SELENOP, SELL, SELP, SELPLG, SEMA3A, SEMA3D, SEMA3F, SEMA4D, SENP8, SEPTIN1, SERPINA1, SERPINA12, SERPINA3, SERPINA5,
SERPINB2, SERPINB3, SERPINB4, SERPINB7, SERPINC1, SERPINE1, SERPINF1, SERPINH1, SERTAD1, SET, SETD1A, SF3B1, SFRP2, SFTPA1, SFTPA2, SFTPB, SFTPD, SGCE, SGK1, SGK3, SGTA, SHANK2, SHBG, SHC1, SHH,
SHROOM2, SIAH1, SINHCAF, SIRPA, SIRT1, SIRT7, SIVA1, SIX1, SKI, SKP2, SLAMF1, SLBP, SLC10A1, SLC10A2, SLC11A1, SLC11A2, SLC12A2, SLC12A3, SLC12A4, SLC12A5, SLC12A6, SLC12A7, SLC16A1, SLC16A4, SLC16A7,
SLC18A2, SLC19A1, SLC19A3, SLC1A5, SLC1A7, SLC22A16, SLC22A6, SLC26A3, SLC26A4, SLC28A3, SLC2A1, SLC2A4, SLC39A4, SLC44A1, SLC44A2, SLC4A1, SLC4A4, SLC52A3, SLC5A5, SLC5A8, SLC6A2, SLC6A3, SLC6A4, SLC6A6, SLC6A8,
SLC7A11, SLC7A2, SLC7A5, SLC7A7, SLC8A1, SLC9A3, SLCO1B1, SLCO1B3, SLCO2A1, SLX4, SMAD2, SMAD4, SMAD7, SMARCA4, SMN1, SMN2, SMO, SMURF1, SMYD3, SNAI1, SNAI2, SNAP25, SNCA, SND1, SNRPN,
SNTA1, SOCS1, SOCS2, SOCS3, SOD1, SOD2, SOD3, SORL1, SOST, SOX2, SOX5, SOX8, SOX9, SP1, SP3, SPARC, SPARCL1, SPHK1, SPI1, SPINK1, SPINT1, SPO11, SPP1, SPPL2B, SPRR1A,
SPRR2A, SPRY2, SPTA1, SPTBN1, SPTLC1, SPTLC2, SQSTM1, SRC, SRD5A1, SRD5A2, SREBF1, SREBF2, SRF, SRPK2, SRSF1, SST, SSTR1, SSTR2, ST14, ST6GAL1, ST6GALNAC1, STAR, STARD13, STAT1, STAT3,
STAT4, STAT5A, STAT5B, STAT6, STAU1, STC1, STH, STIM1, STIP1, STK39, STMN1, SUCNR1, SUDS3, SULT1A1, SULT1A2, SUMO1, SUMO2, SUMO3, SV2C, SYNPO, TAAR1, TAC1, TACR1, TACR2, TACR3,
TAGLN, TAGLN3, TAL1, TAP1, TAPBP, TARDBP, TAX1BP3, TBC1D4, TBCEL, TBX2, TBX21, TBXAS1, TCF4, TCF7L2, TDG, TEAD4, TEK, TERF1, TERT, TESPA1, TET2, TF, TFAM, TFAP2A, TFE3,
TFF1, TFF3, TFG, TFPI, TFRC, TG, TGFA, TGFB1, TGFB2, TGFB3, TGFBI, TGFBR1, TGFBR2, TGM1, TGM2, THAP1, THBD, THBS1, THOP1, THPO, TIA1, TIAM1, TICAM2, TIGAR, TIMP1,
TIMP2, TIMP3, TIRAP, TJP1, TJP2, TK1, TK2, TLE5, TLR1, TLR2, TLR3, TLR4, TLR5, TLR7, TLR8, TLR9, TMC8, TMEM106B, TMEM18, TMEM70, TMPO, TMPRSS6, TMSB15A, TNC, TNF,
TNFAIP6, TNFRSF10A, TNFRSF10B, TNFRSF11A, TNFRSF11B, TNFRSF12A, TNFRSF1A, TNFRSF1B, TNFRSF4, TNFRSF6B, TNFRSF8, TNFRSF9, TNFSF10, TNFSF11, TNFSF13, TNFSF13B, TNFSF14, TNFSF15, TNFSF4, TNFSF9, TNK2, TNNC1, TNNI3, TNNT1, TNNT2,
TOM1L1, TOMM40, TOP1, TOP2A, TOPBP1, TOR1A, TP53, TP63, TP73, TPD52, TPH1, TPH2, TPI1, TPMT, TPPP, TPSAB1, TRAP1, TRAT1, TRB, TREM1, TREM2, TRIB2, TRIB3, TRIM28, TRIM5,
TRIM72, TRIO, TRPC1, TRPC3, TRPC6, TRPM2, TRPM4, TRPM7, TRPM8, TRPV1, TRPV2, TRPV4, TSC1, TSHB, TSHR, TSLP, TSPO, TSPYL1, TTF1, TTN, TTR, TUBB3, TWIST1, TXN, TXNIP,
TYMP, TYMS, TYR, TYRP1, UBD, UBE2K, UBE2Q2, UBQLN1, UBR5, UBTF, UCHL1, UCP1, UCP2, UCP3, UFC1, UGDH, UGGT1, UGT1A1, UGT1A9, UGT2B10, UGT2B17, UGT2B7, ULK1, UNC5C, UPF1,
UPK1B, UQCC1, USF2, USP18, USP26, USP33, USP7, UTS2, VASP, VAV1, VCAM1, VCP, VDAC1, VDR, VEGFA, VEGFC, VEGFD, VGF, VHL, VIM, VIPR1, VKORC1, VLDLR, VNN1, VRK2,
VTN, VWF, WAS, WASL, WEE1, WFDC2, WNK4, WNT1, WNT3A, WNT4, WNT5A, WRN, WT1, WWOX, WWTR1, XBP1, XIAP, XPC, XPNPEP2, XRCC1, XRCC3, XRCC6, YBX1, YES1, YTHDC1,
YY1, ZBTB16, ZEB1, ZEB2, ZNF350, ZNF639, ZNF703, ZNF804A

Gene list: increase
